Organism: Caenorhabditis elegans
Source: Alliance of Genome Resources curated wild-type expression

Genes expressed here (3):
- elt-6 (Transcription factor elt-6): (Nematoda Life Stage, in situ reporter) PMID:11532911
- egl-18 (Putative transcription factor egl-18): (Nematoda Life Stage, in situ reporter) PMID:11532911
- ten-1 (EGF-like domain-containing protein;Teneurin-1;Tox-GHH domain-containing protein): (Nematoda Life Stage, in situ reporter) PMID:15936327

Structure: ABprapaaap
embryonic cell
Identifier: WBbt:0005977
Parent terms: is a embryonic cell
